Gene list: GOBP_REGULATION_OF_ASTROCYTE_DIFFERENTIATION
Species: Homo sapiens
Database: MSigDB 2026.2.Hs, GO biological process
Description: regulation of astrocyte differentiation
Exact source: GO:0048710

Members (22):
ID2, MAG, MIR181C, HES1, HES5, CLCF1, IL6, EPHA4, QKI, TREM2, LDLR, NR1D1, SERPINE2, F2, MIR142, BIN1, NOG, MBD1, BMP2, NOTCH1, MIR181B1, TTBK1
